immunodeficiency 21
Homo sapiens, Rat Genome Database disease ontology annotations

A primary immunodeficiency disease characterized by profoundly decreased or absent monocytes, B lymphocytes, natural killer (NK) lymphocytes, and circulating and tissue dendritic cells with normal or nearly normal T cell numbers that has material basis in heterozygous mutation in the GATA2 gene on chromosome 3q21.3.

Identifier: DOID:0111947
Synonyms: COMBINED IMMUNODEFICIENCY WITH SUSCEPTIBILITY TO MYCOBACTERIAL, VIRAL, AND FUNGAL INFECTIONS; DCML; dendritic cell, monocyte, B and NK lymphoid deficiency; DENDRITIC CELL, MONOCYTE, B LYMPHOCYTE, AND NATURAL KILLER LYMPHOCYTE DEFICIENCY; GATA2 deficiency; IMD21
Parent terms: is a autosomal dominant disease; is a primary immunodeficiency disease
Evidence codes: IAGP association of genotype and phenotype; IEP expression pattern

Genes annotated directly (1):
- GATA2 (GATA binding protein 2): IAGP from ClinVar; IAGP from ClinVar PMID:16199547; IAGP from ClinVar PMID:17576681; 19 more | susceptibility, IAGP from OMIM
